# biliary tract cancer

Organism: Homo sapiens
Source: Rat Genome Database disease ontology annotations
Further genes annotated only to more specific terms: 2460
Evidence codes: IAGP association of genotype and phenotype; IEP expression pattern

A hepatobiliary system cancer that results in malignant growth located in the gallbladder or located in the bile duct.

Genes annotated directly (3):
- APOB (apolipoprotein B): IEP PMID:18076041
- CYP1A1 (cytochrome P450 family 1 subfamily A member 1): IAGP PMID:19168589
- PPARD (peroxisome proliferator activated receptor delta): IEP PMID:18497548

Identifier: DOID:4607
Synonyms: malignant tumour of biliary tract
Parent terms: is a hepatobiliary system cancer
Child terms with annotated genes: gallbladder cancer (46); bile duct cancer (2435)
